miRNA catabolic process
Caenorhabditis elegans, Gene Ontology annotations

The chemical reactions and pathways resulting in the breakdown of miRNA, microRNA, a class of single-stranded RNA molecules of about 21-23 nucleotides in length, which regulates gene expression.

Identifier: GO:0010587
Synonyms: microRNA catabolic process
Parent terms: is a RNA catabolic process; is a miRNA metabolic process
Child terms with annotated genes: target-directed miRNA degradation (1)
Aspect: biological process
Evidence codes: EXP inferred from experiment; IBA biological aspect of ancestor; IDA direct assay; IGI genetic interaction

Genes annotated directly (3):
- xrn-2 (5'-3' exoribonuclease 2 homolog): involved in, IDA PMID:19734881; IGI with let-7 PMID:19734881; EXP PMID:24462208
- paxt-1 (Partner of xrn-2 protein 1): involved in, EXP PMID:24462208
- disl-2 (DIS3-like exonuclease 2): involved in, IBA

Complexes and other annotated entities (1):
- xtbd-paxt-1 complex: involved in, EXP PMID:24462208

Further genes annotated to more specific terms (1):
- elb-1 (Ubiquitin-like domain-containing protein)
